# Pfeiffer syndrome type 2

Organism: Homo sapiens
Source: Orphanet rare diseases and associated genes

Associated genes (1):
- FGFR2 (fibroblast growth factor receptor 2): disease-causing germline mutation(s) (gain of function), PMID:20301628

Identifier: ORPHA:93259
Parent terms: is a Pfeiffer syndrome
